Organism: Sus scrofa
Source: Gene Ontology annotations
Aspect: molecular function
Evidence codes: IBA biological aspect of ancestor; IEA electronic annotation; ISS sequence or structural similarity

Genes annotated directly (1):
- STING1 (stimulator of interferon response cGAMP interactor 1): enables, ISS; IBA; IEA

GO term: cyclic-di-GMP binding
Binding to cyclic-di-GMP, cyclic dimeric guanosine monophosphate.
Identifier: GO:0035438
Synonyms: 3',5'-cyclic di-GMP binding; c-di-GMP binding; cyclic dinucleotide di-GMP binding
Parent terms: is a cyclic nucleotide binding; is a guanyl ribonucleotide binding; is a anion binding
